Organism: Saccharomyces cerevisiae S288C
Source: Saccharomyces Genome Database phenotype annotations

Genes whose perturbation gives this phenotype (4):
- PEP4 (proteinase A): null, classical genetics, chronological aging due to nutrient limitation, acceleration in the aging-related decline of spermidine levels PMID:21593793
- SPE1 (ornithine decarboxylase SPE1): null, classical genetics, nitrogen starvation, polyamines such as spermidine (SPD) are not elevated in the null mutant after N-starvation in contra PMID:39117797
- SPE3 (spermidine synthase): reduction of function, classical genetics PMID:8961564
- OAZ1 (Oaz1p): overexpression, classical genetics PMID:18089576

Phenotype: chemical compound accumulation: decreased (spermidine)
Parent terms: is a chemical compound accumulation: decreased
